Pulmonary sequestration
Homo sapiens, Human Phenotype Ontology gene annotations

The presence of a piece lung tissue which is not attached to the pulmonary blood supply and does not communicate with the other lung tissue (not connected to the standard bronchial airways and not performing a function in respiration).

Identifier: HP:0100632
Synonyms: Bronchopulmonary sequestration
Parent terms: is a Abnormal lung development

Genes with this phenotype in their diseases (2):
- WT1 (WT1 transcription factor): Meacham syndrome (ORPHA:3097, frequent)
- CUX1 (cut like homeobox 1): global developmental delay with or without impaired intellectual development (OMIM:618330, 1/9)
